Transcription factor: ZNF276 (zinc finger protein 276)
Species: Homo sapiens
Database: ChEA3, GTEx co-expression library
Content: the 300 genes whose expression follows the factor's most closely across GTEx samples

Co-expressed genes (300):
NDOR1, TEPSIN, DEF6, ANKRD13D, GRK2, TRAPPC14, TSEN54, TYK2, RAD9A, ZNF335, ATG16L2, USF1, FAM13A-AS1, PRR14, CDC42SE1, SH3BP1, CCDC88B, LIMK2, RNF166, NBEAL2, DENND1C, SAP25, RNF44, TBC1D10C, STK10,
TOR2A, STX10, RAB24, ARHGAP45, UNC13D, TAFAZZIN, NDST2, CRTC2, SIRT7, VPS16, SCML4, GMIP, FMNL1, TRABD, TRAF3IP3, GGA3, ACAP1, RPS6KA1, ARHGAP27P1, SEMA3F-AS1, ARHGAP4, ARHGEF1, RHBDF2, VPS9D1, FGD3,
PHF12, SLC12A9, JAK3, TAGAP, ZBTB48, ARHGAP25, ARHGAP30, ADAM8, ITGB2-AS1, IKZF1, TXK, ARHGAP27, CCDC22, CD2, RASAL3, TOP3B, AOAH, ARRB2, ABCA7, ARHGAP9, UBASH3A, ARAP1, HLA-B, MXD3, MTMR3,
GRK6, VAV1, TLE3, ZDHHC18, PSTPIP1, MCTP2, SIPA1, CORO7, AXIN1, WAS, DHX34, SIRPG, ZBP1, PCED1B-AS1, LINC00173, RNF149, LCP2, GRAP2, HBB, ITGAL, IL12RB1, CD6, PARVG, GPSM3, CYTH4,
SHISAL2A, SNX20, PRKD2, AP5Z1, DENND2D, USP3, LIMD2, CSK, NCR1, BIN2, FOXP3, AKNA, CD37, MEFV, CD3G, ANKZF1, CASP2, LPAR2, PAIP1, LSP1, DCAF15, INPP5D, APOBR, DBNL, CARD9,
E4F1, SYK, EOMES, SLC9A8, ADGRG3, PIK3R5, PATL2, PLCB2, CASP8, CRLF3, MARK2, THEMIS2, AP1G2, ZAP70, CLK3, MYO1F, ZFAND2B, HBA2, PRAM1, CD300LF, TNFSF8, PILRA, CD3D, PSD4, NLRC5,
CCNJL, WRAP73, NOD2, XRCC3, IL16, CYBC1, ITGAX, ZNF394, MYD88, LEMD2, CEACAM3, SPSB3, CD96, LINC00861, CASP1, FYB1, IL2RG, WASH2P, N4BP1, PSMB8-AS1, MAX, RIPK3, STXBP2, C3orf62, DOK3,
ANXA2R, LTB, FAM157A, YPEL3, LINC00528, DEDD2, RCE1, SIGLEC7, CFP, CHFR, CYBA, LRRC25, LINS1, LINC02481, RHOG, KMT5C, RGS19, NLRC3, XKR8, SH3BP2, HCST, LST1, LILRB2, OGFR, CD40LG,
RELT, CD244, NADSYN1, HCAR3, SYTL1, PTPRCAP, HDAC10, AP4B1, GNB2, FERMT3, RNASEK, TIGIT, CYTH1, CD300A, LILRA1, ARRDC1, FKBP15, TREM1, ZNF101, PGS1, XPO6, SIRPB1, ADGRE2, SAMD3, RAC2,
PYCARD, LILRB3, TMIGD2, SPI1, DOK2, KLRK1, CDA, PADI4, UNC93B1, R3HDM4, CD3E, NCF2, DHRS13, ZNF831, NCF4, ALOX5, OSTF1, CD247, LAPTM5, HCAR2, PIK3CD, SASH3, TRAT1, ACBD6, PYHIN1,
FRAT2, KLRD1, TMC6, HSH2D, CD7, RIPOR2, HCK, TOP3A, LINC00937, PTPRC, TSPAN32, CARD19, APOBEC3A, FCHSD1, ZNF746, RASGRP4, ITK, CD8B, MIIP, SEMA4A, TRIM25, PELATON, PIK3CG, TCIRG1, JAML,
LYN, TRIM11, FBXL6, CACNA1C-AS2, LCK, RUBCNL, KLRB1, OSCAR, POLM, SIGLEC14, HLA-C, GPR132, CORO1A, CCR4, FGR, FCHO1, MUTYH, ARMC7, ICOS, FAAP100, VPS9D1-AS1, ISG20, ADGRE3, SIGLEC5, PTPN18
